nuclear type mitochondrial complex I deficiency 5
Mus musculus, Alliance of Genome Resources disease annotations

A nuclear type mitochondrial complex I deficiency that has material basis in homozygous or compound heterozygous mutation in the NDUFS1 gene on chromosome 2q33.3.

Identifier: DOID:0112068
Synonyms: MC1DN5; NDUFS1-related condition
Parent terms: is a autosomal recessive disease; is a nuclear type mitochondrial complex I deficiency
Evidence codes: IEA electronic annotation

Associated genes (1):
- Ndufs1 (NADH:ubiquinone oxidoreductase core subunit S1): implicated via orthology, IEA based on ND-75 (Dme), NDUFS1 (Hsa)
